# Flexion contracture

Organism: Homo sapiens
Source: DisGeNET, all sources
Class: Finding

Score 0.1 to 0.3 (210):
ABL1 ACADS AHSG BIN1 ATRX NKX3-2 BMPR1A DST CACNA1A CAPN3 CAV1 CHRNA1 CHRND CHRNG CCR6 COL2A1 COL6A1 COL6A2 COL6A3 COL7A1 COL11A2 COL12A1 CREBBP CRYAB CCN2
DDX3X DMD DNM2 ELN EMD EP300 ERCC2 FBN1 FKTN FGFR2 FHL1 FOS FUCA1 FUT8 GAD1 GBA1 GLI3 GNS GRIA4 MSH6 GUSB HBA1 HBA2 HLA-DRB1 HSPD1
IDS IDUA IRF5 ITGB6 KCNJ6 KRAS KRT1 LAMA2 LMNA EPCAM MLH1 MMP1 MSH2 MTM1 MYH3 MYL1 NEB NEFL NOTCH2 PEX7 PIGA PIK3CA PLEC PLOD2 PLP1
PMM2 PMS1 EXOSC9 PMS2 POLD1 POR PPARG PPT1 PSMB4 PSMB9 RPS20 RYR1 SCN1A SCN4A SDHA SDHD SGCA SGCG SLC1A2 SLC16A2 SNAP25 SON SPAST ELOVL4 VAMP1
TGFBR2 TPM2 TPM3 TRPS1 TTN UCHL1 AIMP2 GDF5 LTBP4 GNPAT DEGS1 BANF1 AP1S2 LARGE1 CHST3 MPDU1 LPIN2 KMT2B MFN2 MED12 SLC12A6 HUWE1 COQ7 ZMPSTE24 SLC9A6
AGPAT2 POMT1 AP4B1 WDR4 POP1 LIAS AP4S1 B4GALT7 RNF13 FAN1 RAB18 NT5C2 SPART AP4E1 SLC39A14 LEMD3 RAB3GAP2 SAMHD1 BSCL2 MLH3 NDUFAF4 POMT2 EXOSC3 MLXIPL PIGP
HIKESHI UFC1 OTUD6B PTRH2 GDAP1 MAGEL2 NCAPG2 RBM28 DARS2 VPS53 ACER3 FLVCR2 IARS2 VPS11 KLHL7 ALG1 WDR45B SMARCAD1 RARS2 SELENON TRPV4 SLC25A19 PIEZO2 IRF2BPL SEMA4A
SIL1 MTMR14 KLC2 VPS33A MRPS34 FA2H ROGDI COASY ASXL3 SLC2A10 POMK TMEM107 MYO18B ORAI1 PIGY SLC25A46 SLC39A13 NACC1 B3GALT6 TBC1D20 TANGO2 KLHL40 GSC KCTD7 TRPV3
ARX FCSK TAPT1 BRAT1 STAC3 CAVIN1 GLDN MYMK SDHAF1 SCN1A-AS1

UMLS: C0333068
